diosmin
Homo sapiens, DSigDB

Evidence: ChEMBL activity

Targets (2):
- KDM4A (lysine demethylase 4A): Potency 19952.6 nM
- POLB (DNA polymerase beta): Potency 25118.9 nM
